Organism: Sus scrofa
Source: Gene Ontology annotations
Aspect: biological process
Evidence codes: IEA electronic annotation

Genes annotated directly (2):
- EML2 (EMAP like 2): involved in, IEA
- NME7 (NME/NM23 family member 7): involved in, IEA

Further genes annotated to more specific terms (6):
HSPA1B, HSPA1A, MECP2, CKAP5, DCTN1, GIT1

GO term: regulation of microtubule nucleation
Any process that modulates the rate, frequency or extent of microtubule nucleation. Microtubule nucleation is the 'de novo' formation of a microtubule, in which tubulin heterodimers form metastable oligomeric aggregates, some of which go on to support formation of a complete microtubule. Microtubule nucleation usually occurs from a specific site within a cell.
Identifier: GO:0010968
Parent terms: is a regulation of microtubule polymerization
Regulates: regulates microtubule nucleation
Child terms with annotated genes: positive regulation of microtubule nucleation (6)
